# dilated cardiomyopathy 1W

Organism: Mus musculus
Source: Alliance of Genome Resources disease annotations
Evidence codes: IEA electronic annotation

A dilated cardiomyopathy that has material basis in mutation in the VCL gene on chromosome 10q22.2.

Associated genes (1):
- Vcl (vinculin): implicated via orthology, IEA based on VCL (Hsa)

Identifier: DOID:0110446
Synonyms: CMD1W
Parent terms: is a monogenic disease; is a dilated cardiomyopathy
